Organism: Homo sapiens
Source: Harmonizome
Protein-protein interactions from low-throughput or high-throughput studies aggregated by Pathway Commons from the following databases: Reactome, NCI Pathways, PhosphoSite, HumanCyc, HPRD, PANTHER, DIP, BioGRID, IntAct, BIND, Transfac, MiRTarBase, Drugbank, Recon X, Comparative Toxicogenomics Database, and KEGG

CDKL5, CREB3L4, WHRN, NTNG1, NTNG2 (LRRC4C; leucine rich repeat containing 4C. NGL1 is a specific binding partner for netrin G1 (NTNG1; MIM 608818), which is a member of the netrin family of axon guidance molecules (Lin et al., 2003 [PubMed 14595443]).[supplied by OMIM, Mar 2008] (NCBI Entrez Gene Database, 57689))
PPP1CA, PPP1CC, SOX2, UBC (ZDBF2; zinc finger, DBF-type containing 2.  (NCBI Entrez Gene Database, 57683))
UBC (ZNF117; zinc finger protein 117.  (NCBI Entrez Gene Database, 51351))
MDFI, UBC (ZNF679; zinc finger protein 679.  (NCBI Entrez Gene Database, 168417))
APP (MOGAT3; monoacylglycerol O-acyltransferase 3. Acyl-CoA:monoacylglycerol acyltransferase (MOGAT; EC 2.3.1.22) catalyzes the synthesis of diacylglycerol from 2-monoacylglycerol and fatty acyl-CoA (Cheng et al., 2003 [PubMed 12618427]).[supplied by OMIM, Mar 2008] (NCBI Entrez Gene Database, 346606))
NRF1 (TMEM52; transmembrane protein 52.  (NCBI Entrez Gene Database, 339456))
UBC, ZDHHC17 (FAM122C; family with sequence similarity 122C.  (NCBI Entrez Gene Database, 159091))
ATR, BRCA1, REC8, SMC3, SUMO1, SYCP3 (SMC1B; structural maintenance of chromosomes 1B. SMC1L2 belongs to a family of proteins required for chromatid cohesion and DNA recombination during meiosis and mitosis (3:Revenkova et al., 2001 [PubMed 11564881]).[supplied by OMIM, Mar 2008] (NCBI Entrez Gene Database, 27127))
CAND1 (SCARA5; scavenger receptor class A, member 5.  (NCBI Entrez Gene Database, 286133))
CDC42, HNF4A, LPXN, LZTR1, NRF1, UBC (ZNF175; zinc finger protein 175.  (NCBI Entrez Gene Database, 7728))
ETS1 (WDR17; WD repeat domain 17. This gene encodes a WD repeat-containing protein. It is abundantly expressed in retina and testis, and is thought to be a candidate gene for retinal disease. Alternatively spliced transcript variants have been found for this gene. [provided by RefSeq, Nov 2009] (NCBI Entrez Gene Database, 116966))
ABL1 (TMEM74B; transmembrane protein 74B.  (NCBI Entrez Gene Database, 55321))
APP, UBC (CCDC15; coiled-coil domain containing 15.  (NCBI Entrez Gene Database, 80071))
APP, CTNNB1, NEDD4 (ERMN; ermin, ERM-like protein.  (NCBI Entrez Gene Database, 57471))
BRCA1, GCH1 (CNRIP1; cannabinoid receptor interacting protein 1. This gene encodes a protein that interacts with the C-terminal tail of cannabinoid receptor 1. Two transcript variants encoding different isoforms have been described for this gene. [provided by RefSeq, Jul 2013] (NCBI Entrez Gene Database, 25927))
IGFLR1 (IGFL2; IGF-like family member 2. IGFL2 belongs to the insulin-like growth factor (IGF; see MIM 147440) family of signaling molecules that play critical roles in cellular energy metabolism and in growth and development, especially prenatal growth (Emtage et al., 2006 [PubMed 16890402]).[supplied by OMIM, Mar 2008] (NCBI Entrez Gene Database, 147920))
APP, CWC22, NRF1, NSFL1C, UBC (FAM32A; family with sequence similarity 32, member A.  (NCBI Entrez Gene Database, 26017))
EGFR, GLP1R, UBQLN4 (CEND1; cell cycle exit and neuronal differentiation 1. The protein encoded by this gene is a neuron-specific protein. The similar protein in pig enhances neuroblastoma cell differentiation in vitro and may be involved in neuronal differentiation in vivo. Multiple pseudogenes have been reported for this gene. [provided by RefSeq, Jul 2008] (NCBI Entrez Gene Database, 51286))
HNF4A, MDFI, NCAPH2, NRF1, SNAI1, UBC (TTC25; tetratricopeptide repeat domain 25.  (NCBI Entrez Gene Database, 83538))
APP, HNF4A, NRF1, SRPK2 (ATAT1; alpha tubulin acetyltransferase 1.  (NCBI Entrez Gene Database, 79969))
NRF1 (TMEM254; transmembrane protein 254.  (NCBI Entrez Gene Database, 80195))
NRF1, UBC (ARL16; ADP-ribosylation factor-like 16.  (NCBI Entrez Gene Database, 339231))
UBC (FAM78A; family with sequence similarity 78, member A.  (NCBI Entrez Gene Database, 286336))
TNFRSF14 (LHPP; phospholysine phosphohistidine inorganic pyrophosphate phosphatase.  (NCBI Entrez Gene Database, 64077))
STAT1, STAT3, STAT4 (ZNF467; zinc finger protein 467.  (NCBI Entrez Gene Database, 168544))
MGMT (H2BFM; H2B histone family, member M.  (NCBI Entrez Gene Database, 286436))
GOLM1, NRF1, TUBG1, UBC (ZFAND3; zinc finger, AN1-type domain 3.  (NCBI Entrez Gene Database, 60685))
FBXO6, UBC (GPR126; adhesion G protein-coupled receptor G6. This gene, which is upregulated in human umbilical vein endothelial cells, encodes a G protein-coupled receptor. Variations in this gene can affect a person's stature. Multiple transcript variants encoding different proteins have been found for this gene. [provided by RefSeq, Mar 2009] (NCBI Entrez Gene Database, 57211))
UBC (GLT8D2; glycosyltransferase 8 domain containing 2.  (NCBI Entrez Gene Database, 83468))
UBC (PRAMEF1; PRAME family member 1. This gene is a member of the PRAME (preferentially expressed antigen of melanoma) gene family which is expressed in many cancers but may function in reproductive tissues during development. Alternative promoter usage generates two transcript variants, which encode different isoforms. [provided by RefSeq, Jun 2014] (NCBI Entrez Gene Database, 65121))

Collection: Pathway Commons Protein-Protein Interactions
